Shewanella denitrificans OS217: curated Gene Ontology annotations
Source: UniProt-GOA
Evidence codes: ISS sequence or structural similarity

protein homodimerization activity (molecular function, GO:0042803)
- hemF (Oxygen-dependent coproporphyrinogen-III oxidase): enables, ISS

transaldolase activity (molecular function, GO:0004801)
- tal (Transaldolase): enables, ISS
